Gene list: Elevated circulating parathyroid hormone (PTH) level (HP:0003165)
Species: Homo sapiens
Database: Enrichr library Human Phenotype Ontology
Set type: genes associated with a phenotype
Resource: http://www.human-phenotype-ontology.org/

Genes (9):
- CASR (calcium sensing receptor)
- CYP27B1 (cytochrome P450 family 27 subfamily B member 1)
- GNAS (GNAS complex locus)
- GNAS-AS1 (GNAS antisense RNA 1)
- PHEX (phosphate regulating endopeptidase X-linked)
- PRKAR1A (protein kinase cAMP-dependent type I regulatory subunit alpha)
- SOST (sclerostin)
- STX16 (syntaxin 16)
- VDR (vitamin D receptor)
